Synaptic term: ATPase-coupled calcium ion transmembrane transporter activity involved in regulation of presynaptic cytosolic calcium levels
Species: Homo sapiens
Database: SynGO expert annotations, shown on human orthologs
Identifier: GO:1905056
Parent terms: under regulation of presynaptic cytosolic calcium levels

Genes annotated directly (1):
- ATP2B3 (ATPase plasma membrane Ca2+ transporting 3): (Non-neuronal tissue, Over-expression, Optical physiology) PMID 18029012
